Transcription factor: GATA4 (GATA binding protein 4)
Species: Homo sapiens
Database: DoRothEA
Confidence scale: A (highest, curated) to E (lowest, predicted from motifs or co-expression)

Confidence C, negative mode of regulation (1):
ERBB2

Confidence C, positive mode of regulation (9):
ADA, CLDN14, CLDN6, CYP17A1, FLNB, IL5, KIAA1217, NOS3, NPPA
